Set: Dendritic Cell Spleen Human
Species: Homo sapiens
Database: Enrichr library CellMarker 2024
Set type: marker genes of a cell type
Resource: http://bio-bigdata.hrbmu.edu.cn/CellMarker/

Genes (10):
- CD1C (CD1c molecule)
- CD209 (CD209 molecule)
- CD83 (CD83 molecule)
- CLEC10A (C-type lectin domain containing 10A)
- CLEC9A (C-type lectin domain containing 9A)
- HLA-DRA (major histocompatibility complex, class II, DR alpha)
- SIGLEC6 (sialic acid binding Ig like lectin 6)
- TCF4 (transcription factor 4)
- THBD (thrombomodulin)
- XCR1 (X-C motif chemokine receptor 1)
